Organism: Homo sapiens
Source: miEAA, GO Annotations indirect mature

microRNAs (12):
- hsa-miR-6888-5p
- hsa-miR-2355-5p
- hsa-miR-486-3p
- hsa-miR-125b-5p
- hsa-miR-8485
- hsa-miR-335-5p
- hsa-miR-9500
- hsa-miR-570-3p
- hsa-miR-2467-3p
- hsa-miR-124-3p
- hsa-miR-6847-5p
- hsa-miR-4781-5p

microRNA set: regulation of fever generation (GO:0031620)
